response to low light intensity stimulus
Homo sapiens, Gene Ontology annotations

Any process that results in a change in state or activity of a cell or an organism (in terms of movement, secretion, enzyme production, gene expression, etc.) as a result of a low light intensity stimulus. Low light intensity is defined as a level of electromagnetic radiation at or below 0.1 micromols/m2.

Identifier: GO:0009645
Parent terms: is a response to light intensity
Aspect: biological process
Evidence codes: IEA electronic annotation

Genes annotated directly (1):
- PRPH2 (peripherin 2): involved in, IEA
